Organism: Homo sapiens
Source: Enrichr library Rummagene signatures
Set type: gene sets mined from supplementary tables of open-access papers
Resource: https://rummagene.com/

Labelled up (113):
AFP, AGL, ALDH16A1, ALOX12B, ALOXE3, ANXA4, ANXA7, ARG1, ARSA, ASAH1, AZGP1, BLMH, BPIFA1, C9, CAMK2D, CAPNS2, CASP14, CAT, CCAR2, CDA, CDSN, CLEC3B, CSTA, CTSH, CTSL,
CTSV, DERA, DTD1, ECM1, EEF1B2, EIF6, F13A1, FBLN1, FLOT1, FLOT2, FN1, FZD1, GAA, GC, GCA, GCHFR, GDF15, GGH, GLB1, GSDMA, GUSB, HABP2, HAL, HEXA, HEXB,
HNRNPA0, HNRNPD, HNRNPUL1, HRNR, ILF3, ITIH2, KHSRP, KLK5, KLK8, LRRC59, LRRC8D, LRSAM1, MDH2, MUC5B, MVP, MYCBP, NAGA, NEU2, NME3, OIT3, PIP, PLBD1, PLG, PRCP, PRDX4,
PSMA3, PSMB4, PSME3, PSPC1, PTGS1, PURA, PURB, RPL5, RPLP2, RPS12, RPS13, RPS14, RPS8, SDR9C7, SERPINA12, SERPINB12, SERPINB2, SERPINB7, SERPINB8, SERPIND1, SERPINF2, SERPINH1, SGSH, SNRNP70, SNRPD2,
SRI, SRSF3, SRSF9, TGM1, TGM3, TGM5, TOR1AIP1, TPR, TUBB1, UFD1, VAV3, VTN, ZG16B

Set: PMC10210466-12964 2023 1126 MOESM2 ESM.xlsx-CPD18 up-Unnamed 1
Study: PMC10210466
